GO term: nitrate catabolic process
Species: Homo sapiens
Database: Gene Ontology annotations
Description: The chemical reactions and pathways resulting in the breakdown of nitrates, inorganic or organic salts and esters of nitric acid.
Identifier: GO:0043602
Synonyms: nitrate disassimilation; nitrate dissimilation
Parent terms: is a catabolic process; is a nitrate metabolic process
Aspect: biological process
Evidence codes: IEA electronic annotation

Genes annotated directly (1):
- POR (cytochrome p450 oxidoreductase): involved in, IEA
